# terpenoid transport

Organism: Mus musculus
Source: Gene Ontology annotations
Aspect: biological process
Evidence codes: IMP mutant phenotype

The directed movement of terpenoids into, out of or within a cell, or between cells, by means of some agent such as a transporter or pore. Terpenoids are a class of compounds characterized by an isoprenoid chemical structure and include derivatives with various functional groups.

Genes annotated directly (1):
- Abcb1a (ATP-binding cassette, sub-family B member 1A): involved in, IMP (part of xenobiotic transport across blood-brain barrier; has input huperzine A) PMID:28587984

Further genes annotated to more specific terms (3):
Stra6l, Rbp4, Stra6

Identifier: GO:0046865
Parent terms: is a isoprenoid transport
Child terms with annotated genes: retinol transport (3); vitamin A transport (2)
